# TFAP2E (transcription factor AP-2 epsilon)

Organism: Homo sapiens
Source: ChEA3 tissue library, upper GI
Content: genes co-expressed with the factor in samples of this tissue

Co-expressed genes (300):
RNF186, GUSBP8, TRPM5, CA7, CTD-2012J19.1, AC005838.2, VIPR1, RP5-1061H20.3, NEU4, TUBAL3, CDX1, CYP4F2, TMEM61, UGT1A9, AC024937.4, AC130709.1, HCG9P5, HLA-W, SDHAP1, CTC-344H19.6, MYL6BP1, VPS51, MLEC, KRT18P57, ITIH3,
RP11-77K12.5, AC129492.1, MROH1, FAM27B, GPT, NUMA1, RP11-77K12.1, CDC42EP3P1, TMEM72, RP11-43P8.2, OAZ2, H3-4, ALG1L8P, HMGN2P28, DADB-127H9.10, GAL3ST2, PVRIG2P, RP11-141C7.3, URAD, HIRAP1, DDI1, RP11-382N13.3, RP11-47A17.2, FOXE3, RP11-434H6.2,
ZNF511-PRAP1, CAPN15, NXPE4, MUC2, NXPE1, GSG1L, SLC6A7, RXFP4, ELOA2, HOXA11, SPACA4, RP11-578F21.6, IL9RP3, ZNF965P, SDHDP2, USP35, SPMAP2L, TTC36, GRIN1, SOWAHA, RPS3P2, PRB1, NRSN1, PCDH8P1, CHAT,
ZBTB45P2, RBMXL3, AC024060.1, KCNA6, WNK2, SRD5A3P1, RP11-697N18.2, ANGPTL8, HOXA10, AC017028.1, PADI2, RP11-95J11.1, AJM1, KB-1247B1.1, DGKZP1, FKBP1AP2, CCDC92B, PCK1, UGT1A13P, DUSP8P2, AC104073.1, FBXL19, DGKQ, ESRRA, RP11-613E4.4,
OPLAH, TMEM238, BCRP8, ATOH1, LINC03040, RP11-274B21.12, GUCY2C, TRBV29OR9-2, MYO1D, OR2A13P, FOXD2, DISP2, SPDYE2, RP11-241M13.2, LDHAL6FP, CEACAM16, SKOR1, RIOX1, FCGBP, ARHGEF10L, ZBTB32, SP8, CDX2, C17orf100, FAM47A,
RP11-508N22.9, CHCHD4P4, HMGA1P2, STUM, PROB1, RP11-15J10.9, YR211F11.2, NUTM2A, RP5-998G20.1, OMP, RP11-148O7.2, THEM6, RP11-451H23.1, KIR3DS1, RP11-212F11.1, FDPSP7, WFDC6, REPS2, MAZ, TYRO3P, RP11-7G12.2, RP11-331H13.1, RETNLB, UHRF2P1, AC018867.1,
RP3-465N24.5, AIFM3, GP9, AMN, RP11-346C16.2, CTD-2547E10.3, AC092384.1, ABR, TNFRSF14, RP11-328P23.3, RP11-560G2.2, MYO9B, MYO7B, RP11-172C16.4, CHRM1, UBE2FP1, PHB1P12, EIF4HP2, RP11-144C15.1, PHGR1, KLK15, RP11-456J20.1, PDPK2P, RP11-823P9.3, EPPK1,
RP11-157L3.10, HAND1, RAB19, ACSS2, CCDC87, HTATSF1P2, AGGF1P6, RP11-641C17.1, YTHDF1P1, CTD-3222D19.2, MTCO3P9, KRT18P31, LGALS9C, RP11-172C16.5, KCNJ9, ADCY6, HMCN2, BICDL2, CES3, RP11-106M3.2, LEFTY1, SLC32A1, CTAGE14P, RP11-255H23.5, ANKRD30BL,
LDHAL6B, RP11-335G20.7, RP11-1280N14.3, GAS6, AC096649.1, RP11-795J1.2, CTB-25J19.1, NPY4R, CSPG4P11, CICP4, CTB-75G16.1, RP11-62C3.10, LLGL2, LGALS4, NUTM2B, NAPRT, NUTM2G, RP11-497H16.5, TBC1D3B, CDSN, RBBP4P2, SPDYE18, RP11-250H24.2, AC114812.5, NRARP,
IDO1, RP11-314N13.10, AC068279.3, PRELID1P3, CYP4F23P, PRSS51, ACTG1P10, RPL13P4, KRT18P62, NOTCH1, UBE2L2, CDRT15P1, SNRNP70, CATSPERZ, ZFHX3, LRRC37A15P, CDHR1, RP11-12J10.3, CTD-2575K13.6, LMNTD2, MYADML2, ENPP7P4, KRT8P46, CROCC, ZBTB45P1,
RP11-495P10.10, GAPDHS, MUC5B, ABCG8, HSD11B2, AC093724.2, BMS1P3, RP11-274B21.2, RP11-275F13.3, LETM1P2, IGKV1-13, CYP27B1, AP002884.2, ULK4P2, OS9, RP11-343B22.2, CTD-2007N20.1, HCG4P7, MYLK2, TRIM17, CCNJP2, PRIM2, E2F4, RNASE2, AC027682.1,
KRT18P12, TRIOBP, FAM91A3P, TRGV3, IFNWP19, GRIFIN, AC008694.3, TUBA3D, RP11-822E23.6, KRT73, RP11-443P15.2, PPP1R9B, RP11-5A19.5, MED28P7, RP11-407N17.2, HOXC12, AC092835.2, UBE2L4, RP11-80H5.5, TRGV4, POLDIP2, NDUFV2P1, CRP, KRT18P7, LMX1A
